microRNA set: DHRS2
Species: Homo sapiens
Database: miEAA, NPInter mature

microRNAs (4):
- hsa-miR-22-3p
- hsa-miR-28-3p
- hsa-miR-4644
- hsa-miR-7-2-3p
